Organism: Homo sapiens
Source: Harmonizome dataset DISEASES Text-mining Gene-Disease Association Evidence Scores
Set type: disease
Association: gene-disease associations from automated text-mining of biomedical literature
Measurement: association by text-mining

Genes (123):
ATP7B, ATP7A, CP, ATOX1, DNAH8, COMMD1, SLITRK1, ESD, COPB1, ALB, SOD2, F2, COX17, GCH1, PANK1, ATP11A, DBH, GOT1, HFE, NDUFB7, ALPG, ALPP, ALPL, GOT2, SELENOH,
CCS, TF, PRKG1, AANAT, ARSA, DCTN4, MGAM, DRD2, COPA, PNOC, MKNK1, SLC31A1, ASMT, HAMP, THOP1, FTL, FTH1, SLC33A1, SLC6A6, ATP4B, ANKS1B, GGT1, AHCY, GGT2P, CAT,
SMPD1, LOX, PRKRA, NPC1, SC5D, ANXA7, SLC50A1, ATP2C2, MBD4, GPX5, SERAC1, GPX4, IDI1, GPX1, MARS1, NSDHL, XIAP, HJV, CIC, ATP13A2, SSBP1, VRK2, MTF1, ABO, NOBOX,
AGXT, FN3K, PANK2, NAGPA, RNF25, ABCC2, SEPSECS, SCO1, PAK2, PTPRB, SLC4A1, VPS13D, JAK3, ATP2A3, PMAIP1, MT1X, TRIP12, PTGER3, FBXO2, NTHL1, MPV17, SLC11A2, G6PD, CAMK2A, PAM,
PPP1R12A, KL, OGDH, PIGA, HOXC6, CA3, BIN2, FBLN2, ATP1A3, LCAT, SQLE, P2RX2, VRK1, B4GALT6, SPG7, TYR, TFR2, ACP2, UGT2B4, THAP1, SERPINA1, ELANE, FBXO7

Set: wilson disease
OMIM mapping confirmed by DO. [SN]. (Human Disease Ontology, DOID_893)
